# DLIT_145, allen brain

Organism: Homo sapiens
Source: Human Reference Atlas ASCT+B tables
Organ: allen brain
References: Siletti, Kimberly et al. 2022. "Transcriptomic diversity of cell types across the adult human brain." bioRxiv. https://doi.org/10.1101/2022.10.12.511898; https://doi.org/10.1101/2022.10.12.511898

Gene markers (3):
- AJ006998.2
- ALKAL2 (ALK and LTK ligand 2)
- LINC02237 (long independently transcribed non-coding RNA 2237)

Located in: gray matter of forebrain
